H3K4me3_astrocyte of the spinal cord_hg19_2
Homo sapiens, Harmonizome dataset ENCODE Histone Modification Site Profiles

Set type: histone modification site profile
Association: gene-histone modification site profile associations by modification of histone near gene in cell line
Measurement: histone DNA-binding by ChIP-seq

Genes (2163):
A4GALT, AAAS, AACS, AADAT, AAGAB, AAK1, AAMDC, AAMP, AANAT, AAR2, AARD, AARS1, AARS2, AARSD1, AASDH, AASDHPPT, AASS, AATF, ABAT, ABCA1, ABCA11P, ABCA17P, ABCA2, ABCA3, ABCA5,
ABCA7, ABCA8, ABCB10, ABCB4, ABCB6, ABCB7, ABCB8, ABCB9, ABCC1, ABCC10, ABCC3, ABCC4, ABCC5, ABCC6P1, ABCD1, ABCD2, ABCD3, ABCD4, ABCE1, ABCF2, ABCF3, ABCG2, ABCG4, ABHD1, ABHD10,
ABHD11, ABHD12, ABHD13, ABHD14A, ABHD14A-ACY1, ABHD14B, ABHD15, ABHD17A, ABHD17B, ABHD17C, ABHD18, ABHD2, ABHD3, ABHD4, ABHD5, ABHD6, ABHD8, ABI1, ABI2, ABI3BP, ABL1, ABL2, ABLIM2, ABLIM3, ABRACL,
ABT1, ABTB1, ABTB2, ABTB3, ACAA1, ACAA2, ACACA, ACAD10, ACAD11, ACAD8, ACAD9, ACADL, ACADM, ACADS, ACADSB, ACADVL, ACAP2, ACAP3, ACAT1, ACAT2, ACBD3, ACBD4, ACBD5, ACBD6, ACBD7,
ACCS, ACD, ACE, ACER2, ACER3, ACHE, ACIN1, ACKR3, ACLY, ACO1, ACO2, ACOT1, ACOT12, ACOT13, ACOT2, ACOT4, ACOT7, ACOT8, ACOT9, ACOX1, ACOX2, ACOX3, ACP1, ACP2, ACP6,
ACRBP, ACSF2, ACSF3, ACSL1, ACSL3, ACSL4, ACSL6, ACSM3, ACSS1, ACSS2, ACSS3, ACTA2, ACTB, ACTC1, ACTG1, ACTG2, ACTL10, ACTL6A, ACTMAP, ACTN1, ACTN2, ACTN3, ACTN4, ACTR10, ACTR1A,
ACTR1B, ACTR2, ACTR3, ACTR3B, ACTR3C, ACTR5, ACTR6, ACTR8, ACTRT3, ACVR1, ACVR1B, ACVR1C, ACVR2A, ACVR2B, ACVRL1, ACY1, ACYP1, ACYP2, ADA, ADAM10, ADAM11, ADAM12, ADAM15, ADAM17, ADAM19,
ADAM22, ADAM23, ADAM32, ADAM33, ADAM9, ADAMTS1, ADAMTS10, ADAMTS12, ADAMTS14, ADAMTS15, ADAMTS16, ADAMTS17, ADAMTS19, ADAMTS2, ADAMTS20, ADAMTS3, ADAMTS4, ADAMTS5, ADAMTS6, ADAMTS7, ADAMTS8, ADAMTS9, ADAMTS9-AS2, ADAMTSL1, ADAMTSL4,
ADAMTSL5, ADAP2, ADAR, ADARB1, ADAT1, ADAT2, ADAT3, ADCK1, ADCK2, ADCK5, ADCY1, ADCY2, ADCY3, ADCY4, ADCY5, ADCY6, ADCY8, ADCY9, ADD1, ADD2, ADD3, ADGB, ADGRA2, ADGRA3, ADGRB2,
ADGRB3, ADGRD2, ADGRE2, ADGRE5, ADGRF3, ADGRG6, ADGRL1, ADGRL2, ADGRL4, ADGRV1, ADH5, ADHFE1, ADI1, ADIPOR1, ADIPOR2, ADIRF, ADISSP, ADK, ADM, ADM2, ADNP, ADNP2, ADO, ADORA1, ADORA2B,
ADPGK, ADPRH, ADPRM, ADPRS, ADRA1B, ADRA1D, ADRA2A, ADRA2B, ADRB1, ADRB2, ADRM1, ADSL, ADSS1, ADSS2, AEBP1, AEBP2, AEN, AFAP1, AFAP1L1, AFAP1L2, AFF1, AFF2, AFF4, AFG3L1P, AFG3L2,
AFMID, AFTPH, AGA, AGAP1, AGAP11, AGAP3, AGBL2, AGBL3, AGBL4, AGBL5, AGFG1, AGFG2, AGGF1, AGK, AGL, AGMAT, AGMO, AGO1, AGO2, AGO3, AGO4, AGPAT1, AGPAT2, AGPAT3, AGPAT4,
AGPAT5, AGPS, AGRN, AGTPBP1, AGTR1, AGTRAP, AHCTF1, AHCY, AHCYL1, AHCYL2, AHDC1, AHI1, AHNAK, AHNAK2, AHR, AHSA1, AHSA2P, AIDA, AIFM1, AIFM2, AIFM3, AIG1, AIMP1, AIMP2, AIP,
AIRIM, AJM1, AJUBA, AK1, AK2, AK3, AK4, AK5, AK7, AK8, AK9, AKAP1, AKAP10, AKAP11, AKAP12, AKAP13, AKAP5, AKAP7, AKAP8, AKAP8L, AKAP9, AKIP1, AKIRIN1, AKIRIN2, AKR1A1,
AKR1B1, AKR1B15, AKR1C1, AKR1E2, AKR7A2, AKR7A3, AKT1, AKT1S1, AKT2, AKTIP, ALAD, ALAS1, ALCAM, ALDH16A1, ALDH18A1, ALDH1A2, ALDH1A3, ALDH1B1, ALDH1L1, ALDH1L2, ALDH2, ALDH3A2, ALDH3B1, ALDH4A1, ALDH5A1,
ALDH6A1, ALDH7A1, ALDH9A1, ALDOA, ALDOC, ALG1, ALG10, ALG10B, ALG11, ALG12, ALG13, ALG14, ALG2, ALG3, ALG5, ALG6, ALG8, ALG9, ALK, ALKBH1, ALKBH2, ALKBH3, ALKBH4, ALKBH5, ALKBH6,
ALKBH7, ALKBH8, ALMS1, ALOXE3, ALPK1, ALPL, ALS2, ALS2CL, ALX1, ALX4, ALYREF, AMACR, AMD1, AMDHD1, AMDHD2, AMER1, AMER2, AMFR, AMIGO1, AMIGO2, AMIGO3, AMMECR1L, AMN1, AMOT, AMOTL1,
AMOTL2, AMPD2, AMPD3, AMPH, AMT, AMZ2, AMZ2P1, ANAPC1, ANAPC10, ANAPC11, ANAPC13, ANAPC15, ANAPC16, ANAPC2, ANAPC4, ANAPC5, ANAPC7, ANG, ANGEL1, ANGEL2, ANGPT1, ANGPT2, ANGPTL1, ANGPTL2, ANGPTL4,
ANGPTL5, ANK2, ANK3, ANKAR, ANKDD1A, ANKEF1, ANKFY1, ANKH, ANKHD1, ANKHD1-EIF4EBP3, ANKIB1, ANKLE1, ANKLE2, ANKMY1, ANKMY2, ANKRA2, ANKRD1, ANKRD10, ANKRD11, ANKRD12, ANKRD13A, ANKRD13B, ANKRD13C, ANKRD13D, ANKRD16,
ANKRD17, ANKRD18A, ANKRD18B, ANKRD18DP, ANKRD20A11P, ANKRD20A2P, ANKRD20A3P, ANKRD20A4P, ANKRD20A5P, ANKRD24, ANKRD26, ANKRD26P3, ANKRD27, ANKRD28, ANKRD29, ANKRD30B, ANKRD30BL, ANKRD31, ANKRD33B, ANKRD34A, ANKRD34B, ANKRD35, ANKRD36, ANKRD36B, ANKRD36BP2,
ANKRD37, ANKRD39, ANKRD40, ANKRD42, ANKRD44, ANKRD45, ANKRD46, ANKRD49, ANKRD50, ANKRD52, ANKRD53, ANKRD54, ANKRD6, ANKRD9, ANKS1A, ANKS1B, ANKS3, ANKS6, ANKZF1, ANLN, ANO10, ANO2, ANO3, ANO4, ANO5,
ANO6, ANO8, ANOS1, ANP32A, ANP32B, ANP32E, ANPEP, ANTXR1, ANTXR2, ANXA1, ANXA11, ANXA2, ANXA2R, ANXA3, ANXA4, ANXA5, ANXA6, ANXA7, AOPEP, AOX1, AP1AR, AP1B1, AP1G1, AP1G2, AP1M1,
AP1S1, AP1S2, AP1S3, AP2A1, AP2A2, AP2B1, AP2M1, AP2S1, AP3B1, AP3B2, AP3D1, AP3M1, AP3M2, AP3S1, AP3S2, AP4B1, AP4E1, AP4M1, AP4S1, AP5M1, AP5S1, AP5Z1, APAF1, APBA1, APBA3,
APBB1, APBB1IP, APBB2, APBB3, APC, APCDD1, APCDD1L, APEH, APEX1, APEX2, APH1A, APH1B, API5, APIP, APLF, APLN, APLP1, APLP2, APMAP, APOA1, APOBEC3B, APOBEC3C, APOBEC3D, APOBEC3F, APOBEC3G,
APOC1, APOE, APOL1, APOL2, APOL6, APOLD1, APOM, APOO, APOOL, APP, APPBP2, APPL1, APPL2, APRT, APTX, AQP11, AQP3, AQR, AR, ARAF, ARAP1, ARAP2, ARAP3, ARCN1, AREG,
AREL1, ARF1, ARF3, ARF4, ARF5, ARF6, ARFGAP1, ARFGAP2, ARFGAP3, ARFGEF1, ARFGEF2, ARFGEF3, ARFIP1, ARFIP2, ARFRP1, ARG2, ARGLU1, ARHGAP1, ARHGAP10, ARHGAP11A, ARHGAP11B, ARHGAP12, ARHGAP17, ARHGAP18, ARHGAP19,
ARHGAP19-SLIT1, ARHGAP20, ARHGAP21, ARHGAP22, ARHGAP23, ARHGAP24, ARHGAP26, ARHGAP29, ARHGAP31, ARHGAP33, ARHGAP4, ARHGAP42, ARHGAP44, ARHGAP5, ARHGAP5-AS1, ARHGAP6, ARHGDIA, ARHGDIB, ARHGEF1, ARHGEF10, ARHGEF10L, ARHGEF11, ARHGEF12, ARHGEF17, ARHGEF18,
ARHGEF2, ARHGEF25, ARHGEF26, ARHGEF26-AS1, ARHGEF28, ARHGEF3, ARHGEF37, ARHGEF39, ARHGEF40, ARHGEF7, ARHGEF9, ARID1A, ARID1B, ARID2, ARID3A, ARID3B, ARID3C, ARID4A, ARID4B, ARID5A, ARID5B, ARIH1, ARIH2, ARIH2OS, ARK2N,
ARL1, ARL10, ARL13B, ARL14EP, ARL15, ARL16, ARL2, ARL2-SNX15, ARL2BP, ARL3, ARL4A, ARL4C, ARL4D, ARL5A, ARL5B, ARL5C, ARL6, ARL6IP1, ARL6IP4, ARL6IP5, ARL6IP6, ARL8A, ARL8B, ARL9, ARMC1,
ARMC10, ARMC2, ARMC3, ARMC5, ARMC6, ARMC7, ARMC8, ARMC9, ARMCX1, ARMCX2, ARMCX3, ARMCX4, ARMCX5, ARMCX5-GPRASP2, ARMCX6, ARMH1, ARMH3, ARMH4, ARNT, ARNT2, ARPC1A, ARPC1B, ARPC2, ARPC3, ARPC4,
ARPC4-TTLL3, ARPC5, ARPC5L, ARPIN, ARPIN-AP3S2, ARPP19, ARRB1, ARRB2, ARRDC1, ARRDC1-AS1, ARRDC2, ARRDC3, ARRDC4, ARSA, ARSB, ARSD, ARSI, ARSJ, ARSK, ART5, ARTN, ARV1, ARVCF, ARX, AS3MT,
ASAH1, ASAH2B, ASAP1, ASAP2, ASAP3, ASB1, ASB13, ASB16-AS1, ASB3, ASB6, ASB7, ASB8, ASCC1, ASCC2, ASCC3, ASF1A, ASF1B, ASGR1, ASH1L, ASH2L, ASIC1, ASL, ASNS, ASNSD1, ASPH,
ASPHD1, ASPHD2, ASPM, ASPSCR1, ASRGL1, ASS1, ASTE1, ASTN1, ASTN2, ASXL1, ASXL2, ASXL3, ATAD1, ATAD2, ATAD2B, ATAD3A, ATAD3B, ATAD5, ATE1, ATF1, ATF2, ATF3, ATF4, ATF5, ATF6,
ATF6B, ATF7, ATF7IP, ATF7IP2, ATG10, ATG101, ATG12, ATG13, ATG14, ATG16L1, ATG16L2, ATG2A, ATG2B, ATG3, ATG4A, ATG4B, ATG4C, ATG4D, ATG5, ATG7, ATG9A, ATIC, ATL1, ATL2, ATL3,
ATM, ATMIN, ATN1, ATOH1, ATOH7, ATOH8, ATOX1, ATP10A, ATP10D, ATP11A, ATP11B, ATP13A1, ATP13A2, ATP1A1, ATP1A1-AS1, ATP1A2, ATP1B1, ATP1B2, ATP1B3, ATP2A1, ATP2A2, ATP2A3, ATP2B2, ATP2B4, ATP5F1A,
ATP5F1B, ATP5F1C, ATP5F1D, ATP5F1E, ATP5IF1, ATP5MC1, ATP5MC2, ATP5MC3, ATP5ME, ATP5MF, ATP5MF-PTCD1, ATP5MG, ATP5MJ, ATP5PB, ATP5PD, ATP5PF, ATP5PO, ATP6AP1, ATP6AP2, ATP6V0A1, ATP6V0A2, ATP6V0B, ATP6V0C, ATP6V0CP3, ATP6V0D1,
ATP6V0E1, ATP6V0E2, ATP6V1A, ATP6V1B2, ATP6V1C1, ATP6V1C2, ATP6V1D, ATP6V1E1, ATP6V1F, ATP6V1G1, ATP6V1G2, ATP6V1H, ATP7A, ATP7B, ATP8A1, ATP8A2, ATP8B1, ATP8B2, ATP8B3, ATP9A, ATP9B, ATPAF1, ATPAF2, ATR, ATRAID,
ATRIP, ATRN, ATRNL1, ATRX, ATXN1, ATXN10, ATXN1L, ATXN2, ATXN2L, ATXN3, ATXN7, ATXN7L1, ATXN7L2, ATXN7L3, ATXN7L3B, ATXN8OS, AUH, AUNIP, AUP1, AURKA, AURKAIP1, AURKB, AUTS2, AVEN, AVL9,
AVPI1, AVPR1A, AXDND1, AXIN1, AXIN2, AXL, AZI2, AZIN1, AZIN2, B2M, B3GALNT1, B3GALNT2, B3GALT2, B3GALT4, B3GALT5-AS1, B3GALT6, B3GAT2, B3GAT3, B3GLCT, B3GNT1, B3GNT2, B3GNT4, B3GNT5, B3GNT7, B3GNT8,
B3GNT9, B4GALNT1, B4GALNT2, B4GALNT3, B4GALNT4, B4GALT1, B4GALT2, B4GALT3, B4GALT4, B4GALT5, B4GALT6, B4GALT7, B9D1, B9D2, BAALC, BAALC-AS2, BABAM1, BABAM2, BACC1, BACE1, BACE2, BACH2, BAD, BAG1, BAG2,
BAG3, BAG4, BAG5, BAHCC1, BAHD1, BAIAP2, BAIAP2L1, BAK1, BAMBI, BANF1, BANK1, BANP, BAP1, BARD1, BARHL2, BASP1, BATF3, BAX, BAZ1A, BAZ1B, BAZ2A, BAZ2B, BBC3, BBIP1, BBLN,
BBOF1, BBS1, BBS10, BBS12, BBS2, BBS4, BBS5, BBS7, BBS9, BBX, BCAM, BCAP29, BCAP31, BCAR1, BCAR3, BCAS2, BCAS3, BCAS4, BCAT1, BCAT2, BCCIP, BCDIN3D, BCHE, BCKDHA, BCKDHB,
BCKDK, BCL10, BCL11A, BCL11B, BCL2, BCL2L1, BCL2L10, BCL2L11, BCL2L12, BCL2L13, BCL2L2, BCL2L2-PABPN1, BCL3, BCL6, BCL6B, BCL7A, BCL7B, BCL7C, BCL9, BCL9L, BCLAF1, BCO1, BCO2, BCOR, BCR,
BCS1L, BDH2, BDKRB2, BDNF, BDNF-AS, BDP1, BEAN1, BECN1, BEGAIN, BEND3, BEND5, BEND6, BEST4, BET1, BET1L, BEX1, BEX2, BEX4, BEX5, BFAR, BFSP1, BGN, BHLHA15, BHLHA9, BHLHE22,
BHLHE40, BHLHE41, BHMT2, BICC1, BICD1, BICD2, BICDL1, BID, BIK, BIN1, BIN3, BIRC2, BIRC3, BIRC5, BIRC6, BIVM, BKGD, BLCAP, BLM, BLMH, BLOC1S1, BLOC1S1-RDH5, BLOC1S2, BLOC1S3, BLOC1S4,
BLOC1S5, BLOC1S5-TXNDC5, BLOC1S6, BLVRA, BLVRB, BLZF1, BMAL1, BMAL2, BMERB1, BMF, BMI1, BMP1, BMP2, BMP2K, BMP3, BMP4, BMP5, BMP6, BMP8A, BMPER, BMPR1A, BMPR1B, BMPR2, BMS1, BMS1P1,
BMS1P4, BNC1, BNC2, BNIP1, BNIP2, BNIP3, BNIP3L, BOC, BOD1, BOD1L1, BOK, BOK-AS1, BOLA1, BOLA3, BOLA3-DT, BOLL, BOP1, BORA, BORCS6, BORCS7, BORCS7-ASMT, BPGM, BPHL, BPNT1, BPTF,
BRAF, BRAP, BRAT1, BRCA1, BRCA2, BRCC3, BRD1, BRD3, BRD7, BRD8, BRD9, BRF1, BRF2, BRI3, BRI3BP, BRINP1, BRINP2, BRINP3, BRIP1, BRIX1, BRK1, BRME1, BRMS1, BRMS1L, BROX,
BRPF1, BRPF3, BRSK1, BRSK2, BRWD1, BRWD1-AS1, BRWD3, BSCL2, BSDC1, BSG, BSN, BSN-DT, BSND, BST1, BTAF1, BTBD1, BTBD10, BTBD19, BTBD2, BTBD3, BTBD6, BTBD7, BTBD8, BTBD9, BTC,
BTD, BTF3, BTF3L4, BTG1, BTG2, BTG3, BTG4, BTN1A1, BTN2A1, BTN2A2, BTN2A3P, BTN3A1, BTN3A2, BTN3A3, BTRC, BUB1, BUB1B, BUB3, BUD13, BUD31, BYSL, BZW1, BZW2, C10orf67, C10orf88,
C10orf95, C11orf24, C11ORF48, C11orf58, C11orf65, C11orf68, C11orf71, C11orf87, C11orf91, C11orf96, C12orf43, C12orf56, C12orf57, C12orf60, C12orf71, C12orf75, C14orf119, C14orf132, C14orf39, C14orf93, C15orf40, C15orf61, C16orf46, C16orf86, C16orf95,
C17orf100, C17orf107, C17orf58, C17orf75, C18ORF21, C18orf32, C18orf54, C19orf12, C19orf25, C19orf33, C19orf44, C19orf47, C19orf48P, C19orf53, C19orf73, C1D, C1GALT1, C1GALT1C1, C1orf115, C1orf122, C1orf159, C1orf174, C1orf198, C1orf21, C1orf216,
C1orf220, C1orf35, C1orf50, C1orf52, C1orf53, C1orf54, C1orf56, C1orf74, C1orf94, C1QBP, C1QL1, C1QL4, C1QTNF1, C1QTNF2, C1QTNF4, C1QTNF6, C1R, C1RL, C1RL-AS1, C1S, C20orf144, C20orf96, C21orf58, C21orf91, C21orf91-OT1,
C22orf23, C22orf39, C22orf46P, C2CD2, C2CD2L, C2CD3, C2CD4A, C2CD4C, C2CD4D, C2CD5, C2orf15, C2orf42, C2orf68, C2orf69, C2orf76, C3orf18, C3orf36, C3orf38, C3orf52, C3orf62, C3orf70, C3orf80, C4orf33, C4orf36, C4orf46,
C5orf15, C5orf22, C5orf24, C5orf34, C5orf52, C5orf63, C6orf118, C6orf120, C6orf132, C6orf141, C6orf52, C6orf62, C6orf89, C7, C7orf25, C7orf57, C8G, C8orf33, C8orf34, C8orf44, C8orf44-SGK3, C8orf48, C8orf58, C8orf76, C8orf82,
C9orf163, C9orf40, C9orf43, C9orf50, C9orf72, C9orf78, C9orf85, CA11, CA12, CA13, CA14, CA2, CA3, CA5B, CA5BP1, CA7, CA8, CAAP1, CAB39, CAB39L, CABCOCO1, CABIN1, CABLES1, CABLES2, CABYR,
CACFD1, CACHD1, CACNA1A, CACNA1C, CACNA1G, CACNA1H, CACNA1S, CACNA2D1, CACNB1, CACNB2, CACNB3, CACNB4, CACNG6, CACNG8, CACTIN, CACTIN-AS1, CACUL1, CACYBP, CAD, CADM1, CADM2, CADM4, CADPS, CADPS2, CAGE1,
CAHM, CALB1, CALB2, CALCB, CALCOCO1, CALCOCO2, CALCRL, CALD1, CALHM2, CALM1, CALM2, CALM3, CALR, CALR3, CALU, CALY, CAMK1, CAMK1D, CAMK1G, CAMK2D, CAMK2G, CAMK2N1, CAMK2N2, CAMK4, CAMKK1,
CAMKK2, CAMKMT, CAMKV, CAMLG, CAMSAP1, CAMSAP2, CAMTA1, CAMTA2, CAND1, CAND2, CANT1, CANX, CAP1, CAP2, CAPG, CAPN1, CAPN10, CAPN15, CAPN5, CAPN7, CAPNS1, CAPRIN1, CAPRIN2, CAPS2, CAPZA1,
CAPZA2, CAPZB, CARD10, CARD19, CARD6, CARD8, CARF, CARHSP1, CARINH, CARM1, CARNMT1, CARS1, CARS2, CASC15, CASC2, CASC3, CASD1, CASK, CASKIN2, CASP10, CASP2, CASP3, CASP4, CASP6, CASP7,
CASP8AP2, CASP9, CAST, CASZ1, CAT, CATSPER2P1, CATSPERD, CATSPERE, CATSPERG, CATSPERT, CAV1, CAV2, CBARP, CBFA2T2, CBFB, CBL, CBLB, CBLL1, CBLN2, CBLN3, CBR1, CBR3, CBR4, CBS, CBX1,
CBX2, CBX3, CBX3P2, CBX4, CBX5, CBX6, CBX7, CBX8, CBY1, CC2D1A, CC2D1B, CC2D2A, CC2D2B, CCAR1, CCAR2, CCBE1, CCDC102A, CCDC102B, CCDC106, CCDC107, CCDC110, CCDC112, CCDC117, CCDC12, CCDC121,
CCDC122, CCDC124, CCDC126, CCDC127, CCDC13, CCDC134, CCDC136, CCDC137, CCDC138, CCDC14, CCDC140, CCDC142, CCDC144BP, CCDC146, CCDC148, CCDC15, CCDC150, CCDC152, CCDC157, CCDC159, CCDC160, CCDC163, CCDC167, CCDC169, CCDC169-SOHLH2,
CCDC170, CCDC171, CCDC174, CCDC175, CCDC178, CCDC18, CCDC180, CCDC181, CCDC184, CCDC186, CCDC22, CCDC24, CCDC25, CCDC28A, CCDC28B, CCDC3, CCDC32, CCDC34, CCDC38, CCDC39, CCDC40, CCDC42, CCDC43, CCDC47, CCDC50,
CCDC51, CCDC57, CCDC59, CCDC6, CCDC61, CCDC62, CCDC63, CCDC66, CCDC68, CCDC69, CCDC7, CCDC71, CCDC71L, CCDC74A, CCDC74B, CCDC77, CCDC78, CCDC8, CCDC80, CCDC81, CCDC82, CCDC83, CCDC85A, CCDC85B, CCDC85C,
CCDC86, CCDC87, CCDC88A, CCDC88C, CCDC89, CCDC9, CCDC90B, CCDC92, CCDC93, CCDC97, CCDC9B, CCL2, CCL20, CCM2, CCNA1, CCNA2, CCNB1, CCNB1IP1, CCNB2, CCNC, CCND1, CCND2, CCND3, CCNDBP1, CCNE1,
CCNE2, CCNF, CCNG1, CCNG2, CCNH, CCNI, CCNI2, CCNJ, CCNJL, CCNK, CCNL1, CCNL2, CCNO, CCNT1, CCNT2, CCNYL1, CCP110, CCPG1, CCR10, CCRL2, CCS, CCSAP, CCSER1, CCSER2, CCT2,
CCT3, CCT4, CCT5, CCT6A, CCT6A2P, CCT6A3P, CCT6B, CCT7, CCT8, CCZ1, CCZ1B, CD109, CD14, CD151, CD160, CD164, CD1D, CD200, CD24, CD248, CD274, CD276, CD2AP, CD2BP2, CD302,
CD320, CD34, CD38, CD40, CD44, CD46, CD47, CD55, CD58, CD59, CD63, CD70, CD72, CD81, CD82, CD83, CD8A, CD9, CD99L2, CDADC1, CDAN1, CDC123, CDC14A, CDC14B, CDC16,
CDC20, CDC20B, CDC23, CDC25A, CDC25B, CDC25C, CDC26, CDC27, CDC34, CDC37, CDC37L1, CDC40, CDC42, CDC42BPA, CDC42BPB, CDC42BPG, CDC42EP1, CDC42EP2, CDC42EP3, CDC42EP4, CDC42EP5, CDC42SE1, CDC42SE2, CDC45, CDC5L,
CDC6, CDC7, CDC73, CDCA2, CDCA3, CDCA4, CDCA5, CDCA7, CDCA7L, CDCA8, CDCP1, CDH10, CDH11, CDH12, CDH13, CDH18, CDH2, CDH24, CDH4, CDH6, CDH7, CDH8, CDH9, CDHR2, CDIN1,
CDIP1, CDIPT, CDK1, CDK10, CDK11A, CDK11B, CDK12, CDK13, CDK16, CDK17, CDK18, CDK19, CDK2, CDK20, CDK2AP1, CDK2AP2, CDK4, CDK5, CDK5R1, CDK5R2, CDK5RAP1, CDK5RAP2, CDK5RAP3, CDK6, CDK7,
CDK8, CDK9, CDKAL1, CDKL1, CDKL2, CDKL3, CDKL4, CDKL5, CDKN1B, CDKN1C, CDKN2A, CDKN2A-AS1, CDKN2AIP, CDKN2B, CDKN2B-AS1, CDKN2C, CDKN2D, CDKN3, CDNF, CDO1, CDON, CDPF1, CDR2, CDR2L, CDRT15P3,
CDS1, CDS2, CDT1, CDV3, CDYL2, CEBPA, CEBPB, CEBPD, CEBPG, CEBPZ, CECR7, CELF1, CELF2, CELF4, CELF6, CELSR1, CELSR2, CELSR3, CEMIP, CEMP1, CENATAC, CENPA, CENPB, CENPBD1P, CENPC,
CENPE, CENPF, CENPH, CENPI, CENPK, CENPL, CENPM, CENPN, CENPO, CENPP, CENPQ, CENPS, CENPS-CORT, CENPT, CENPU, CENPV, CENPW, CEP104, CEP112, CEP120, CEP126, CEP131, CEP135, CEP15, CEP152,
CEP162, CEP164, CEP170, CEP170B, CEP19, CEP192, CEP250, CEP290, CEP295, CEP350, CEP41, CEP44, CEP55, CEP57, CEP57L1, CEP63, CEP68, CEP70, CEP72, CEP76, CEP78, CEP83, CEP85, CEP85L, CEP89,
CEP95, CEP97, CEPT1, CERCAM, CERK, CERKL, CERS1, CERS2, CERS4, CERS5, CERS6, CES2, CETN2, CETN3, CETN4P, CFAP119, CFAP161, CFAP184, CFAP20, CFAP206, CFAP20DC, CFAP210, CFAP221, CFAP263, CFAP276,
CFAP298, CFAP299, CFAP300, CFAP36, CFAP410, CFAP418, CFAP43, CFAP44, CFAP46, CFAP47, CFAP52, CFAP53, CFAP57, CFAP58, CFAP61, CFAP65, CFAP68, CFAP69, CFAP70, CFAP77, CFAP90, CFAP95, CFAP97, CFAP97D1, CFDP1,
CFH, CFI, CFL1, CFL1P1, CFL2, CFLAR, CFTR, CGB7, CGGBP1, CGN, CGNL1, CGREF1, CGRRF1, CH25H, CHCT1, CHLSN, CIMIP5, CIMIP6, CLBA1, CLMB, COA8, COQ8A, COQ8B, COXFA4L3, CPAP,
CPLANE1, CRYBG1, CSTPP1, CYBC1, CYREN, CZIB, DCPH1, DEMA1, DEPP1, DEUP1, DGLUCY, DIPK2A, DMAC2, DMAC2L, DNAAF19, DNAAF8, DNAAF9, DNAI7, DOCK8-AS1, DORIP1, DRC2, EMSY, EPCIP-AS1, EPOP, ERG28,
FAAP100, FAAP24, FAM174C, FAM241A, FAM241B, FERRY3, FIMP1, FIRRM, FMC1, FNDC11, FSAF1, GATD3, GET3, GOLM2, GON7, GPAT3, GPAT4, GPRASP3, GRK2, GRK3, HAPSTR1, HDHD5-AS1, HDIP1, HIKESHI, HOATZ,
HPF1, HROB, IFTAP, IHO1, ILRUN, INAVA, INSYN1, INTS13, INTS15, IRX2-DT, JHY, KCNJ5-AS1, KICS2, KNL1, KYAT1, KYAT3, LIAT1, LINC01621, LINC02693, LINC02872, LINC02875, LINC02897, LINC02908, LINC02913, LINC03042,
LTAP1, LY6S-AS1, MACIR, MAIP1, MAPDA, MCUB, MEIOC, METTL26, MICOS13, MIR1915HG, MISO1, MIX23, MOSMO, MRNIP, MTNAP1, MTRES1, MTRFR, MYG1, NAXD, NAXE, NCBP3, NDUFAF8, NICOL1, NKAPD1, NOCT,
NOPCHAP1, ODAD1, ODAD2, ODAD3, ODR4, PAK6-AS1, PALM2AKAP2, PAXX, PCOTH, PEAK3, PEX39, PGCKA1, PGGHG, PHAF1, PIERCE1, POLR1G, POPDC1, POPDC1-AS1, PRMT2IP, PRXL2C, QNG1, QTGAL, RAB5IF, RBIS, REX1BD,
RIMOC1, RIOX1, RLIG1, RMC1, RMP64, RNF32-DT, RPP38-DT, RTL10, RTRAF, RUSF1, S1PR3, SAMTOR, SELENOH, SGF29, SHFL, SHLD1, SLF1, SLIRP-OT1, SMIM29, SNHG28, SNHG32, SPACA9, SPINDOC, SPMAP1, SPMIP4,
SPOUT1, SPRING1, STMP1, SVBP, TCIM, TEDC1, TEDC2, TIMM29, TLE5, TMEM121B, TMEM132E-DT, TMEM250, TMEM266, TMEM267, TMEM268, TOP6BL, TRAPPC14, TRIR, TRMO, TSLIG2, TWNK, UQCC6, VMA22, VPS35L, VPS50,
VSIR, WASHC3, WDCP, XTBD1, YJU2, YJU2B, YWHAH-AS1, ZFTA, ZNF22-AS1, ZNG1A, ZNG1B, ZNG1C, ZNG1E
